# CD3+ T cell, Blood

Organism: Mus musculus
Source: CellMarker 2.0
Tissue: Blood
Condition: normal

Marker genes (1):
- Cd3e (CD3 antigen, epsilon polypeptide): reported as CD3; experiment (PMID 16952207)

Cell Ontology: CL:0000084
Papers: Increased angiogenic response but deficient arteriolization and abnormal microvessel ultrastructure in critical leg ischaemia. The British journal of surgery 2006 (PMID 16952207)
